# Medullary nephrocalcinosis

Organism: Homo sapiens
Source: Human Phenotype Ontology gene annotations

The deposition of calcium salts in the parenchyma of the renal medulla (innermost part of the kidney).

Genes with this phenotype in their diseases (15):
- ADAT3 (adenosine deaminase tRNA specific 3): Intellectual disability-strabismus syndrome (ORPHA:363528, occasional)
- CRELD1 (CRELD disulfide isomerase 1): Jeffries-Lakhani neurodevelopmental syndrome (OMIM:620771, 1/18)
- CTNS (cystinosin, lysosomal cystine transporter): nephropathic cystinosis (OMIM:219800, 1/1)
- MAGED2 (MAGE family member D2): Bartter disease type 5 (OMIM:300971)
- CYP24A1 (cytochrome P450 family 24 subfamily A member 1): hypercalcemia, infantile, 1 (OMIM:143880, 10/10)
- TOR1A (torsin family 1 member A): arthrogryposis multiplex congenita 5 (OMIM:618947, 1/1)
- SLC34A3 (solute carrier family 34 member 3): Hereditary hypophosphatemic rickets with hypercalciuria (ORPHA:157215, frequent)
- IFT56 (intraflagellar transport 56): biliary, renal, neurologic, and skeletal syndrome (OMIM:619534, 1/6)
- ABCC6 (ATP binding cassette subfamily C member 6): Generalized arterial calcification of infancy (ORPHA:51608, frequent)
- POLRMT (RNA polymerase mitochondrial): combined oxidative phosphorylation deficiency 55 (OMIM:619743, 1/8)
- SLC34A1 (solute carrier family 34 member 1): Hereditary hypophosphatemic rickets with hypercalciuria (ORPHA:157215, frequent); hypercalcemia, infantile, 2 (OMIM:616963)
- FGF23 (fibroblast growth factor 23): tumoral calcinosis, hyperphosphatemic, familial, 2 (OMIM:617993, 1/1)
- ATP6V1B1 (ATPase H+ transporting V1 subunit B1): renal tubular acidosis, distal, 2, with progressive sensorineural hearing loss (OMIM:267300, 7/7)
- ENPP1 (ectonucleotide pyrophosphatase/phosphodiesterase 1): Generalized arterial calcification of infancy (ORPHA:51608, frequent); hypophosphatemic rickets, autosomal recessive, 2 (OMIM:613312, 1/5)
- INSR (insulin receptor): Donohue syndrome (OMIM:246200, 1/1)

Identifier: HP:0012408
Parent terms: is a Nephrocalcinosis
